# peroxisome biogenesis disorder 1B

Organism: Saccharomyces cerevisiae S288C
Source: Alliance of Genome Resources disease annotations
Evidence codes: IEA electronic annotation

A peroxisome biogenesis disorder that is characterized by the overlapping phenotypes of neonatal adrenoleukodystrophy and infantile Refsum disease and that has material basis in homozygous or compound heterozygous mutation in the PEX1 gene on chromosome 7q21.

Associated genes (1):
- PEX1 (AAA family ATPase peroxin 1): implicated via orthology, IEA based on PEX1 (Hsa), Pex1 (Dme)

Identifier: DOID:0081240
Synonyms: PBD1B
Parent terms: is a autosomal recessive disease; is a peroxisomal biogenesis disorder
